Organism: Mus musculus (genes given as human orthologs)
Source: Harmonizome dataset MPO Gene-Phenotype Associations
Set type: phenotype
Association: gene-phenotype associations from phenotyping studies of knockout mice
Measurement: association by various assays depending on phenotype

Genes (11):
- BMP7 (bone morphogenetic protein 7)
- DLX2 (distal-less homeobox 2)
- DLX5 (distal-less homeobox 5)
- FGFR1 (fibroblast growth factor receptor 1)
- FOXF2 (forkhead box F2)
- GSC (goosecoid homeobox)
- HAND2 (heart and neural crest derivatives expressed 2)
- MN1 (MN1 proto-oncogene, transcriptional regulator)
- OTX2 (orthodenticle homeobox 2)
- PRRX1 (paired related homeobox 1)
- ZEB1 (zinc finger E-box binding homeobox 1)

Set: abnormal pterygoid bone morphology
any structural anomaly of the bone region which corresponds to the inner plate of the pterygoid process of the mammalian skull (Mammalian Phenotype Ontology, MP_0004453)
Link: http://www.informatics.jax.org/searches/Phat.cgi?id=MP:0004453
